# neuron maturation

Organism: Homo sapiens
Source: Harmonizome dataset GO Biological Process Annotations 2015
Set type: biological process

A developmental process, independent of morphogenetic (shape) change, that is required for a neuron to attain its fully functional state. (Gene Ontology, GO_0042551)

Genes (19):
ABL2 ANKS1A APP CDKN1C CLN5 EPHA8 FARP2 FEV GNAQ IRX5 LGI4 MECP2 NR4A2 NTN4 RB1 RET RND1 SCARF1 VSX1

Link: http://amigo.geneontology.org/amigo/term/GO:0042551
